Organism: Escherichia coli K-12
Source: Gene Ontology annotations
Aspect: biological process
Evidence codes: IBA biological aspect of ancestor

Genes annotated directly (1):
- dcm (DNA-cytosine methyltransferase): involved in, IBA

GO term: negative regulation of gene expression via chromosomal CpG island methylation
An epigenetic gene regulation mechanism that negatively regulates gene expression by methylation of cytosine residues in chromosomal CpG islands. CpG islands are genomic regions that contain a high frequency of the CG dinucleotide associated with the transcription start site of genes.
Identifier: GO:0044027
Synonyms: DNA hypermethylation of CpG island; epigenetic regulation of gene expression via CpG island hypermethylation; hypermethylation of CpG island; negative regulation of gene expression via chromosomal CpG dinucleotide methylation; negative regulation of gene expression via chromosomal DNA cytosine methylation; negative regulation of gene expression via CpG island hypermethylation
Parent terms: is a negative regulation of gene expression, epigenetic
